# regulation of homologous chromosome segregation

Organism: Homo sapiens
Source: Harmonizome dataset GO Biological Process Annotations 2025
Set type: biological process
Association: gene-biological process associations from curated gene annotations
Measurement: association by literature curation

Any process that modulates the rate, frequency, or extent of homologous chromosome segregation, the cell cycle process in which replicated homologous chromosomes are organized and then physically separated and apportioned to two sets during the first division of the meiotic cell cycle. Each replicated chromosome, composed of two sister chromatids, aligns at the cell equator, paired with its homologous partner; this pairing off, referred to as synapsis, permits genetic recombination. One homolog (both sister chromatids) of each morphologic type goes into each of the resulting chromosome sets. (Gene Ontology, GO_0060629)

Genes (3):
C9orf78 HORMAD1 IHO1

Link: http://amigo.geneontology.org/amigo/term/GO:0060629
